# chronic ulcer of skin

Organism: Rattus norvegicus
Source: Alliance of Genome Resources disease annotations
Evidence codes: IEA electronic annotation; IEP expression pattern

An ULCER of the skin and underlying tissues.

Associated genes (5):
- Pdgfra (platelet derived growth factor receptor alpha): marker, IEP PMID:16383039
- Fgf2 (fibroblast growth factor 2): implicated via orthology, IEA based on FGF2 (Hsa)
- Mmp9 (matrix metallopeptidase 9): implicated via orthology, IEA based on MMP9 (Hsa)
- Icam1 (intercellular adhesion molecule 1): marker via orthology, IEA based on ICAM1 (Hsa)
- Pdgfa (platelet derived growth factor subunit A): marker, IEP PMID:16383039

Further genes annotated to more specific terms (8):
Fgfr2, Slc11a1, Il10, Kdr, Mmp2, Vegfa, Hif1a, Pstpip1

Identifier: DOID:8549
Synonyms: callous ulcer; indolent ulcer; skin ulcer; skin ulcers
Parent terms: is a skin disease; is a Ulcer
Child terms with annotated genes: Buruli ulcer disease (1); ulcer of lower limbs (1); pyoderma gangrenosum (3); decubitus ulcer (5)
